# Macacine alphaherpesvirus 1 uracil-DNA glycosylase (gene: UL2)

Organism: Homo sapiens
Source: Enrichr library Virus-Host PPI P-HIPSTer 2020
Set type: human proteins that interact, or are predicted to interact, with a virus or viral protein
Resource: http://phipster.org/

Genes (17):
YWHAQ, EZR, CDK2, BAG3, UNG, PSMA3, ITGA4, YWHAZ, PTS, NPM1, FN1, ELAVL1, SUMO2, RAD23B, SRC, CSNK2A1, GRB2
